Organism: Mus musculus
Source: MSigDB 2026.2.Mm, Mammalian Phenotype Ontology

Members (12):
- Arhgef6 (Rac/Cdc42 guanine nucleotide exchange factor 6)
- Ccr6 (C-C motif chemokine receptor 6)
- Ccr7 (C-C motif chemokine receptor 7)
- Cd22 (CD22 antigen)
- Cxcl13 (C-X-C motif chemokine ligand 13)
- Gmfg (glia maturation factor, gamma)
- Inpp5d (inositol polyphosphate-5-phosphatase D)
- Mtor (mechanistic target of rapamycin kinase)
- Myo1g (myosin IG)
- Pax5 (paired box 5)
- Rgs1 (regulator of G-protein signaling 1)
- Sphk2 (sphingosine kinase 2)

Set: MP_ABNORMAL_B_CELL_MIGRATION
any anomaly in the ability of B cells to move within or between different tissues and organs of the body
Exact source: MP:0014470
